FMF-04-159-2
Homo sapiens, Probes & Drugs

Targets (4):
- CCNY (cyclin Y): biochemical pActivity 7.06; cellular pActivity 7.4
- CDK2 (cyclin dependent kinase 2): cellular pActivity 6.59
- CDK16 (cyclin dependent kinase 16): biochemical pActivity 8.0
- CDK14 (cyclin dependent kinase 14): biochemical pActivity 7.06; cellular pActivity 7.4
